Gene set: Astrovirus VA4 ORF1a
Species: Homo sapiens
Database: Enrichr library Virus-Host PPI P-HIPSTer 2020
Set type: human proteins that interact, or are predicted to interact, with a virus or viral protein
Resource: http://phipster.org/

Genes (17):
- HTRA4 (HtrA serine peptidase 4)
- SRC (SRC proto-oncogene, non-receptor tyrosine kinase)
- GRB2 (growth factor receptor bound protein 2)
- STAT1 (signal transducer and activator of transcription 1)
- CTNNB1 (catenin beta 1)
- BRCA1 (BRCA1 DNA repair associated)
- YWHAH (tyrosine 3-monooxygenase/tryptophan 5-monooxygenase activation protein eta)
- STAT3 (signal transducer and activator of transcription 3)
- ESR1 (estrogen receptor 1)
- ATM (ATM serine/threonine kinase)
- YWHAG (tyrosine 3-monooxygenase/tryptophan 5-monooxygenase activation protein gamma)
- SFN (stratifin)
- YWHAZ (tyrosine 3-monooxygenase/tryptophan 5-monooxygenase activation protein zeta)
- YWHAQ (tyrosine 3-monooxygenase/tryptophan 5-monooxygenase activation protein theta)
- YWHAE (tyrosine 3-monooxygenase/tryptophan 5-monooxygenase activation protein epsilon)
- YWHAB (tyrosine 3-monooxygenase/tryptophan 5-monooxygenase activation protein beta)
- XPO1 (exportin 1)
